GO term: nuclear-transcribed mRNA catabolic process, nonsense-mediated decay
Species: Drosophila melanogaster
Database: Gene Ontology annotations
Description: The nonsense-mediated decay pathway for nuclear-transcribed mRNAs degrades mRNAs in which an amino-acid codon has changed to a nonsense codon; this prevents the translation of such mRNAs into truncated, and potentially harmful, proteins.
Identifier: GO:0000184
Synonyms: mRNA breakdown, nonsense-mediated decay; mRNA catabolic process, nonsense-mediated; mRNA catabolism, nonsense-mediated; mRNA degradation, nonsense-mediated decay; nonsense-mediated mRNA decay; nuclear mRNA catabolic process, nonsense-mediated decay
Parent terms: is a nuclear-transcribed mRNA catabolic process
Child terms with annotated genes: nuclear-transcribed mRNA catabolic process, 3'-5' exonucleolytic nonsense-mediated decay (2)
Aspect: biological process
Evidence codes: IBA biological aspect of ancestor; IDA direct assay; IEA electronic annotation; IMP mutant phenotype; ISS sequence or structural similarity; TAS traceable author statement

Genes annotated directly (14):
- CG3857 (uncharacterized protein): involved in, IEA; ISS; IBA
- Pym (Partner of Y14 and Mago): involved in, ISS
- Smg6 (Smg6): involved in, IMP PMID:12881430; IMP PMID:16177138; IMP PMID:17053788; IDA PMID:20826458; 1 more
- Upf3 (Upf3): involved in, IMP PMID:16177138; IMP PMID:21317294; IEA; IBA
- nonC (no-on-and-no-off transient C): involved in, IMP PMID:12881430; IMP PMID:16177138; IMP PMID:16199763; IDA PMID:20826458; 2 more
- CG6729 (uncharacterized protein): involved in, IEA; ISS; IBA
- sqd (squid): involved in, TAS PMID:12441250
- pcm (pacman): involved in, IMP PMID:16177138
- armi (armitage): involved in, IMP PMID:15035984
- Smg5 (Smg5 nonsense mediated mRNA decay factor): involved in, IMP PMID:12881430; IMP PMID:16177138; IBA
- DCP2 (Decapping protein 2): involved in, IEA
- Upf1 (Upf1 RNA helicase): involved in, IMP PMID:16177138; IMP PMID:25452588; IEA; IBA
- Upf2 (Upf2): involved in, IMP PMID:16177138; IDA PMID:20826458; IMP PMID:21317294; IEA; 1 more
- nompA (no mechanoreceptor potential A): involved in, IMP PMID:25452588

Genes annotated directly: involved in, IBA (4):
Cbp80, CG32533, CG7907, mago

Shown not to apply (1):
- nonC : involved in, IMP PMID:15965240

Further genes annotated to more specific terms (2):
- CG3909 (uncharacterized protein)
- tst (twister)
